Organism: Homo sapiens
Source: Enrichr library Rare Diseases AutoRIF Gene Lists
Set type: genes associated with a disease
Resource: https://amp.pharm.mssm.edu/geneshot/

Genes (78):
AGA, AKR1C3, AMH, C2, C3, C4A, C4B, CD14, CD2, CEL, CFTR, CRH, CRP, CYB5A, CYP11A1, CYP11B1, CYP11B2, CYP17A1, CYP19A1, CYP21A1P, CYP21A2, CYP2C19, CYP3A4, CYP3A5, CYP3A7,
DBP, DKK1, DMD, DR1, FBN1, FH, FKBP5, FOXL2, FST, GHRH, GHRHR, HDC, HLA-A, HLA-B, HLA-C, HSD11B1, HSD17B2, HSD3B2, IGF1, IGFBP3, IGHD, KIT, KITLG, KLHL27, MAK,
MSC, MSH5, NGF, NR0B1, PCK1, PGD, PIP, POLE, POMC, POR, PRL, RHO, SHBG, SNAP25, SOX9, SRD5A2, SRY, SST, STAR, TNFSF11, TNXA, TNXB, TRH, TST, TTPA,
VAMP2, VDR, WHR1

Set: Late-onset congenital adrenal hyperplasia
